nuclear migration
Danio rerio, Gene Ontology annotations

The directed movement of the nucleus to a specific location within a cell.

Identifier: GO:0007097
Synonyms: establishment of position of nucleus; nuclear movement; nuclear positioning; nucleus migration; nucleus positioning; positioning of nucleus
Parent terms: is a intracellular transport; is a nucleus localization; is a establishment of organelle localization
Child terms with annotated genes: interkinetic nuclear migration (1); nuclear migration along microtubule (2); pronuclear migration (1)
Aspect: biological process
Evidence codes: IBA biological aspect of ancestor; IGI genetic interaction; IMP mutant phenotype

Genes annotated directly (5):
- pafah1b1b (platelet-activating factor acetylhydrolase 1b, regulatory subunit 1b): acts upstream of or within, IMP PMID:17785424
- dctn1a (dynactin subunit 1a): acts upstream of or within, IMP PMID:17785424; IMP PMID:18805097
- syne2a (spectrin repeat containing, nuclear envelope 2a): acts upstream of or within, IMP PMID:17785424
- dctn2 (dynactin subunit 2): acts upstream of or within, IMP PMID:17785424
- prkci (protein kinase C, iota): acts upstream of or within, IGI with ZFIN:ZDB-MRPHLNO-060118-3, ZFIN:ZDB-MRPHLNO-070511-1 PMID:17881520; IMP PMID:17881520

Genes annotated directly: involved in, IBA (4):
- syne1a (spectrin repeat containing, nuclear envelope 1a)
- tacc1 (transforming, acidic coiled-coil containing protein 1)
- syne3 (spectrin repeat containing, nuclear envelope family member 3)
- dctn1b (dynactin subunit 1b)

Further genes annotated to more specific terms (3):
tmem201, irag2, cetn4
